Organism: Xenopus tropicalis
Source: Alliance of Genome Resources disease annotations
Evidence codes: IEA electronic annotation

Associated genes (3):
- tbc1d8 (TBC1 domain family member 8): implicated via orthology, IEA based on Tbc1d8-9 (Dme)
- tbc1d9b (TBC1 domain family member 9B): implicated via orthology, IEA based on Tbc1d8-9 (Dme)
- tbc1d9 (TBC1 domain family member 9): implicated via orthology, IEA based on Tbc1d8-9 (Dme)

Disease: nephrotic syndrome type 20
A familial nephrotic syndrome that has material basis in X-linked renal disorder characterized by onset of steroid-resistant nephrotic syndrome and proteinuria in the first years of life in affected males.
Identifier: DOID:0070357
Synonyms: NPHS20; TBC1D8B-RELATED CONDITION
Parent terms: is a familial nephrotic syndrome
